Organism: Homo sapiens
Source: Harmonizome dataset HMDB Metabolites of Enzymes
Set type: metabolite
Association: protein-metabolite associations by manual literature curation
Measurement: association by literature curation

Genes (34):
- APOC3 (apolipoprotein C3)
- APOE (apolipoprotein E)
- MOGAT2 (monoacylglycerol O-acyltransferase 2)
- MTTP (microsomal triglyceride transfer protein)
- DGAT1 (diacylglycerol O-acyltransferase 1)
- APOA1 (apolipoprotein A1)
- PNLIPRP1 (pancreatic lipase related protein 1)
- SLC27A1 (solute carrier family 27 member 1)
- LIPG (lipase G, endothelial type)
- MOGAT1 (monoacylglycerol O-acyltransferase 1)
- APOB (apolipoprotein B)
- MOGAT3 (monoacylglycerol O-acyltransferase 3)
- APOA5 (apolipoprotein A5)
- P4HB (prolyl 4-hydroxylase subunit beta)
- PNPLA3 (patatin like domain 3, 1-acylglycerol-3-phosphate O-acyltransferase)
- CPT2 (carnitine palmitoyltransferase 2)
- PNLIP (pancreatic lipase)
- LIPE (lipase E, hormone sensitive type)
- LPL (lipoprotein lipase)
- CPT1B (carnitine palmitoyltransferase 1B)
- PNPLA4 (patatin like domain 4, phospholipase and triacylglycerol lipase)
- CETP (cholesteryl ester transfer protein)
- PNLIPRP2 (pancreatic lipase related protein 2 (gene/pseudogene))
- LIPF (lipase F, gastric type)
- LIPA (lipase A, lysosomal acid type)
- MGLL (monoglyceride lipase)
- CES1 (carboxylesterase 1)
- CD36 (CD36 molecule (CD36 blood group))
- CPT1A (carnitine palmitoyltransferase 1A)
- PLB1 (phospholipase B1)
- CEL (carboxyl ester lipase)
- LIPC (lipase C, hepatic type)
- DGAT2 (diacylglycerol O-acyltransferase 2)
- APOA4 (apolipoprotein A4)

Gene list: TG(18:2(9Z,12Z)/20:4(8Z,11Z,14Z,17Z)/22:2(13Z,16Z))
Link: http://www.hmdb.ca/metabolites/HMDB52776
